Gene set: macromolecular complex disassembly
Species: Homo sapiens
Database: Harmonizome dataset GO Biological Process Annotations 2015
Description: The disaggregation of a macromolecular complex into its constituent components. (Gene Ontology, GO_0032984)
Link: http://amigo.geneontology.org/amigo/term/GO:0032984
Set type: biological process

Genes (223):
RPL27A, TFIP11, RPS12, RPL10A, MRPL40, MRPS15, RPL4, TNP1, RPL8, RPS3A, MTIF2, GSPT2, RPL14, RPS16, RPS20, MRPL35, MRPL11, GFM2, RPS3, ARID2, RPS8, RPS2, KIF2C, RPL29, AQP2,
MTIF3, MRPL49, RPSA, RPL3, H2AC25, MRPL20, KIF2A, H2BC1, MRPS17, SMARCC2, MRPL53, MRPS18C, MRPS5, RPS11, MRPS14, RPLP2, RPL39, CFL1, GSPT1, VPS4A, MRPL42, RPS29, RPL31, MRPL22, MRPL12,
MRRF, RPS10, KIF18A, RPL3L, KGD4, RPS7, MRPS18A, RPL38, MRPL37, DDIT4, KIF24, MRPS33, PEX14, EIF2D, KLC1, RPL36A, RPL23A, RPL35, MRPL34, RPS24, HMGA1, MICAL2, MRPL38, MRPL52, AURKAIP1,
RPL23, SET, MRPL15, RPL22, DENR, MRPL2, PTCD3, SYNJ1, RPS6, SMARCD1, RPL19, MRPL50, MRPS7, RPS17, STMN3, MRPL16, RPS4Y1, RPS27A, NFE2, DSTN, MRPL41, UBA52, MRPL30, MRPL21, RPL13A,
MRPL51, MRPS25, RPL9, MRPL14, KIF19, MRPL48, MRPL47, MRPS18B, MRPL23, STMND1, MRPS23, GADD45GIP1, STMN4, MRPL10, KIF18B, RPL24, RPL36, MRPS12, MCTS1, RPL7A, RPL6, MICAL1, SMARCE1, MRPS28, MRPS34,
MRPL36, CFL2, KIF2B, MRPS9, DAP3, RPL21, RPLP0, RPS15, MRPL32, MRPL43, HDAC6, MRPS11, MRPL55, RPS21, RPL41, MTRFR, RPL35A, MRPS30, MRPS16, GAK, MRPS22, MRPL46, RPL37, SUPT16H, RPS13,
RPL26, RPS19, MRPL28, MRPS27, MRPL9, MTRF1, MRPL39, RPL34, VPS4B, RPS15A, RPS4X, RPS27, KIF5B, MRPS35, RPL7, RPS5, MRPL27, CHCHD1, MRPL24, MRPL17, RPL18, MRPL58, RPL13, RPS9, RPL12,
MRPL18, RPL11, MRPS26, SMARCD3, RPL27, MRPS6, MTRF1L, KIF14, RPL15, SMARCA4, MRPL54, RPS23, DNAJC6, RPL28, RPS18, SMARCC1, MRPS24, VIL1, MRPS10, SMARCB1, MRPL1, MRPL44, RPS14, MICAL3, MRPL4,
RPLP1, STMN1, RPL32, MRPL3, ETF1, RPL18A, RPL37A, ARID1A, RPS28, MRPS31, MRPL13, RPL30, RPL26L1, MRPL33, RPL10, HSPA8, SMARCD2, MRPS21, NAPA, NAPB, MRPL19, RPL5, RPS25
